Organism: Mus musculus
Source: MSigDB 2026.2.Mm, Mammalian Phenotype Ontology

Members (9):
Fat4, Fgfrl1, Gas6, Mmp14, Nos3, Notch2, Pdgfrb, Pkhd1, Pou3f3

Gene set: MP_DECREASED_KIDNEY_CELL_PROLIFERATION
decrease in the expansion rate of any kidney cell population by cell division
Exact source: MP:0011441
